plasmacytoma
Homo sapiens, Rat Genome Database disease ontology annotations

Any discrete, presumably solitary, mass of neoplastic PLASMA CELLS either in BONE MARROW or various extramedullary sites.

Identifier: DOID:3721
Synonyms: Plasma Cell Tumor; Plasma Cell Tumors; Plasmacytomas; Plasmocytoma; Plasmocytomas; solitary myeloma
Parent terms: is a lymphoproliferative syndrome; is a plasma cell neoplasm
Evidence codes: IMP mutant phenotype; ISO sequence orthology

Genes annotated directly (6):
- AICDA (activation induced cytidine deaminase): treatment, ISO PMID:20404277
- BCL2 (BCL2 apoptosis regulator): susceptibility, IMP PMID:14695177
- CDKN2A (cyclin dependent kinase inhibitor 2A): ISO PMID:11113205
- IL10 (interleukin 10): ISO PMID:26140236
- ROBO1 (roundabout guidance receptor 1): ameliorates, IMP PMID:34268498
- TNF (tumor necrosis factor): treatment, ISO PMID:2022919
